Organism: Schizosaccharomyces pombe
Source: Gene Ontology annotations
Aspect: molecular function
Evidence codes: EXP inferred from experiment

Genes annotated directly (1):
- gbs1 (glucosidase II beta subunit Gbs1): enables, EXP PMID:23609449

GO term: mannan binding
Binding to mannan.
Identifier: GO:2001065
Parent terms: is a polysaccharide binding
